# intrahepatic bile duct development (GO:0035622)

Organism: Danio rerio
Source: FishEnrichr library GO Biological Process GeneRIF
Set type: genes linked to the term through PubMed papers that mention both

Genes (14):
- cdk5 (cyclin dependent kinase 5)
- cldn15lb (claudin 15-like b)
- id2a (inhibitor of DNA binding 2a)
- ifng1 (interferon gamma 1)
- ifng1r (interferon gamma related)
- jag1b (jagged canonical Notch ligand 1b)
- jag2b (jagged canonical Notch ligand 2b)
- nf2b (NF2, moesin-ezrin-radixin like (MERLIN) tumor suppressor b)
- notch1a (notch receptor 1a)
- onecutl (one cut domain, family member, like)
- shbg (sex hormone-binding globulin)
- sox9b (SRY-box transcription factor 9b)
- trappc11 (trafficking protein particle complex subunit 11)
- vps18 (VPS18 core subunit of CORVET and HOPS complexes)
